HCC202
Homo sapiens, Harmonizome dataset Klijn et al., Nat. Biotechnol., 2015 Cell Line Gene Expression Profiles

disease: primary ductal carcinoma (Cell Line Ontology, CLO_0003649)

Set type: cell line
Association: gene-cell line associations by differential expression of gene across cell lines
Measurement: gene expression by RNA-seq

High expression (1640):
INO80B-WBP1 PDK2 DHRS13 RIBC1 DCXR TSR2 WBP1 TRAPPC2B MBTD1 TMEM60 EME1 KASH5 CHMP2A FAM120C GEMIN6 HSD17B10 CLN3 TAF1A-AS1 METTL18 SURF1 KDM5C MRPL24 SLC35B1 ZNF561-AS1 IFT25
PDZD11 GGCT TPRKB IFT20 LINC00467 SSBP1 CREB3L4 ZNF688 ZSCAN31 YIPF1 VCF2 NME1 MIR4647 SELENOH PPP4C FLOT2 SNRNP27 CBY1 DPY30 NSMCE1 ZDHHC16 MRPL27 MIR3198-2 RNF7 SPATA17
LOC100287290 ARL16 ZNF416 ANAPC13 PRKAG1 ZBED5-AS1 RPA3 MRM2 C7orf25 NUDT1 ERVK3-1 ZNF485 SMIM30 HCG25 UBE2D4 TP53I13 CBR3-AS1 B3GALT4 MIR4721 GABARAP STRA13 MRPL53 ZNF446 GMPR2 ERAL1
WDR83OS ZNF815P EMC9 PLA2G4C TSG101 ZNF547 TMEM44-AS1 ABHD15 NBDY BCDIN3D LAMTOR2 COQ5 CDK5 DAP3 OST4 METTL23 NME2 TSLIG1 ATP6V0E2 TMEM203 CCDC57 LOC100507217 UQCC2 FAM156A PSME1
SYCE2 PRRG2 REEP6 ZNF610 OXLD1 EPHX1 PMF1 CALCOCO2 MPHOSPH6 PSENEN DPM2 ZNF32 MEA1 NME1-NME2 ABHD11 MRPS33 MIR4700 TSTD1 SMC1A RBIS ZNHIT1 LINC01003 DYNLT2B SNX17 TAF11
FAM222B PSME2 GIT1 POLR2H WDR83 GGPS1 STX17-AS1 CBR3 DIABLO NSRP1 AP3S2 UQCR10 ACOT13 LSM5 RNF5 SLC50A1 NEDD8 TMEM219 CCDC121 SPDYA MORN2 ZSCAN16 ENDOV NFU1 FN3KRP
SLC44A4 ARPIN-AP3S2 GSTZ1 TRAF4 PFDN6 GATD3 LRRC59 NEDD8-MDP1 SMUG1 POLDIP2 ZNF613 MIR4723 VMA12 SNAPIN FAM185A NDUFB1 LAMTOR3 ATP5PD STAMBP USP39 COA5 ARF5 EOLA2 FAM228B SYNGR2
KRCC1 PIERCE2 TMED3 SNRPC ZNF155 IDNK NGRN COA1 CENPS NDUFC1 LOC283038 PRIM2 SRD5A3 ZNF875 COMMD5 FKBP3 RNF208 MPV17 IFT43 EPN3 C11ORF48 TP53TG1 AP1B1 ZNF140 ZNF773
PFN4 UQCRBP1 COPS6 YAE1 CCDC175 EXOC3-AS1 H3P6 TNFAIP1 CINP JPX COX6B1 SPOP RFC2 UCK1 BTF3L4 IDH2 FUZ ZNF747 LYPLAL1 ELMOD2 DAD1 RNF181 LITATS1 FLJ37035 CFAP418
FUNDC1 PSMG3 CIAO1 EIF2B1 C6orf47 TMEM97 MRPL47 UQCC6 KMO ORMDL2 SIRT3 RRP36 POP5 LOC100506354 SRP9 ZNF524 APH1A ANAPC11 DMAC1 ZNF410 TAF10 CENPS-CORT EFCAB10 BUD31 AP4S1
PIGF PRADC1 ARV1 ALKBH4 MRPL58 SLC5A6 SLC25A10 UBE2M BDH2 EXOSC4 PITPNA-AS1 FAM227B SLC25A17 SYNC GLRX2 TOB1 ZNF530 TSPAN13 RPS19BP1 JTB ARMC10 POLR2K CRIPT CUTC TRMT112
SIRT4 TRIAP1 TRPT1 PHYH CENPU DRC12 C1orf56 NDUFA2 TIMM10 POLR2J DEDD GNMT POLR2G SURF2 UQCR11 SUMO2 MRPL43 DGLUCY RNF39 LOC100507291 TMCO1 CEBPZOS SPHAR PIH1D1 TMEM223
VMA22 HGD NANOS1 ZNF805 ADPRS TUFM SNF8 TCEANC2 ZNF419 JPT1 ZNF670-ZNF695 CDCP2 MRPS15 ZNRF2 TAF12 TMEM116 NOL10 PRIMPOL HYPK ADPRHL1 PPA2 ATRAID SNRPE TMEM138 NDUFAF6
C2orf68 SDF2 METTL2A FAM149B1 BSCL2 NGDN SSNA1 IQSEC2 ELP6 LOC148709 CHCHD1 POLR2J4 TSPYL2 MRPS23 PMF1-BGLAP LRRC75B BLVRA ZNF34 EIF3I COMMD1 MPDU1 PTRH2 CNIH4 DUS1L YBEY
LOC100507564 LHPP MCEE MBLAC1 LSM2 OMA1 PPCS DHRS4-AS1 UQCRQ ITGB3BP RMDN1 CIAO2A COMMD7 WDR53 WEE2-AS1 ATP6V0B CPSF3 HSD17B8 ZMAT5 ZNF3 RSAD1 CD2BP2 NINJ1 DHRS7B TACR2
SAP30 NDUFV3 DLG5-AS1 ACOT1 MYL6B PIGH PIGM VMO1 ZNF230 NRAV UBE2Z CYB561 SMIM19 PPP2R5A RAB41 NDUFB4 C2orf76 TPMT GSTO2 SQOR ZNF443 MRPL32 RPP21 MRPL45 TMEM209
FABP6 PFDN5 CHCHD5 ECE2 IFT22 RHCE SSR2 SNORA69 LY6G5C VPS28 DECR1 AP4M1 SDHAF2 CFAP68 MED19 CISD3 HIRIP3 COA8 LOC100093631 SETD9 SMC1B CEP41 COX7C FKBPL PSMC5
EAPP TFIP11 PAAF1 VPS37C SFT2D3 HOMEZ IAH1 PEBP1 LOC401052 PHB1 NDUFB6 CDNF ZNF20 RALA PEX19 PYGO2 LOC100131347 UBE2G2 GJA9 FAM220A STYXL1 BCDIN3D-AS1 TMEM147 NUDT5 FAH
PSMB3 INTS12 EFCAB11 SCP2 LAGE3 CETN2 MISO1 SNRPD3 TMEM179B SMIM7 LRRC46 SRA1 UBE2MP1 APTX OAZ3 FBXL22 ZNF2 GCFC2 BAD PSMA6 CBX3 MTX1 CIART PIGC INE2
CCDC127 TXNDC17 RUNDC3B EOLA1 SCFD1 IFT27 HDDC3 LYPLA2 PCGF2 TLCD1 KLHDC3 SAR1B LYSET TM7SF2 CMC4 NT5C1B-RDH14 NR1I3 RAB25 SPG21 COA3 TPRN MRPL55 NDUFB5 DEGS1 TMEM256
NIT1 ZNF552 RDH14 DORIP1 RUSC1 MCUB GFUS CZIB PAGR1 ATE1OSP UQCRH TRIP4 CASP6 DPCD CCDC90B SPA17 MIEN1 FAM89B SPRYD4 SH3YL1 CCDC87 ZNF678 LIN37 MIR1291 DGUOK
GUCD1 NAGK PPP1R11 MAP3K13 LOC401068 OCIAD1 PET100 DNAH14 VAMP8 ZNF816 LRRCC1 PRSS8 SKA2 NEK11 H2BC12 TOMM6 GJA9-MYCBP ST20-MTHFS MYCBP WASHC3 GPS1 XKR9 S100A1 PBLD SNORA2C
CATSPERH MYO18A MARCHF2 SERF2-C15ORF63 MUC6 VPS45 ZNF837 CRABP2 COX6A1 MRPS18B ATP5MC1 BOLA3 MIR4653 ATP6V1D RRAGA ZNF587B SDSL TMEM208 MRPL19 G2E3 SNORD4B PPIH ENTPD3-AS1 NIPSNAP1 MRPS11
ALG6 VPS52 TSACC SEM1 DYNLL1 ZNF324 MT-TM ROM1 PCLAF GATB MTHFS ZNF433 INO80E MAFG-AS1 INTS8 BCAP31 MMUT ATP6V1F BOLA1 COXFA4 C6orf62 DNAJC27-AS1 PATZ1 TMEM59 PARP2
SPIN2A C19orf73 SLC35A1 KRTCAP2 LOC100506286 LOC100506679 WAC-AS1 TMEM216 RPLP0P2 ZNF571 NAT9 SLC39A11 PEF1 VPS33A PARK7 LINC00674 ITGB1BP1 MED7 CCDC167 LOC100287808 EFNA3 HINT2 BNIP1 ZNF513 NUDT2
TMEM134 MIR4263 TRAM2-AS1 UBA6-DT MIF4GD SPATA20 ZNF652 ZNF16 SPAG5 C8orf76 DNALI1 NDUFA5 FLJ21408 NDUFS5 FBXO24 ACOT2 PRPF18 IMP3 NELFE CIMIP2A ARF1 SETMAR AAMDC PTCD1 ZNF350
MRPS18A CNNM3-DT THAP10 TMEM106C TMBIM4 CSNK2B ZSCAN21 ABHD1 YIPF4 BTBD6 RAB4A SUPT4H1 MICOS13 ZNF865 CPD LINC00324 SMDT1 LOC100507554 DCAF11 TRAPPC2L STX4 MRPL35 TRIM39-RPP21 TMEM205 PEX7
ZNF625-ZNF20 HEBP2 PSMB5 SEC22A COX5B MIR3682 EMC4 ATPAF1 PYCARD TACO1 AGBL5 ACTR1A HMCES OARD1 TINF2 OSCP1 STOML1 NSL1 ORAI3 NARF TMEM81 PYM1 AGPAT3 GPR160 MT-TE
LOC100130093 MSRB2 ERGIC1 ZNF396 HINT1 NFIA TK1 ZNF250 ZCRB1 SUCLG1 XYLT2 MT-TK DEMA1 ITGAM SRRD ZNF784 CFB SGF29 NDUFV2 POLR2I ASCC2 FIS1 XPNPEP3 SCRN3 EXOSC1
MEAF6 SNORA59A NRM NAA20 PAIP2 ZNF880 NOSIP CAPNS1 PHF8 TGFB3 LINC01176 HAX1 FAM120AOS LOC100506753 PPP1R35 ZBED8L PSMA2 CACNB3 MYL12B ZNF821 C14orf119 TMEM254 DNAL4 TATDN3 SDR39U1
H2AC17 ZNF691 VCF1 KLHDC9 LRRC23 PAFAH2 LRRC27 FLOT1 GATC NQO1 SUOX TM9SF1 C17orf58 PMVK ZSWIM7 FPGT ZNF322 PIERCE1 RAD9A UROS KIAA1586 LOC100652972 GTF3C1 RIT1 LINC00339
RNF5P1 PIGX FBXO22-AS1 FBXO22 THAP6 ZNF527 FAM151B CUEDC2 MTA3 FBXO9 LRTOMT DRAM2 LOC100287042 PIH1D2 CORO1B PEX11B KAT7 POLB ZNF695 NCBP2 ZACN NRL COX8A GATA3 HID1 C18orf32
BCL7C DDAH2 TRAPPC12 ZHX1-C8orf76 TMEM14C MOSPD3 EIF2AK1 SCYL3 GAMT TIMM8B CASTOR1 PYCARD-AS1 MT-TD TRUB2 DOLK NUDT16L1 UNC119 RHEB DCTN3 TMEM9 COL9A2 CAAP1 AIDA STAB1 SEC61A2
MPLKIP TOMM22 HES1 YIPF3 ATP5MF-PTCD1 SMARCD2 GPN1 SNRPG ELMOD3 ZBTB9 SAMD14 CCDC106 TCAP MRPL17 TUBD1 ELOF1 LINC00663 MAPK3 JMJD4 RABIF EPOP PCBD2 VPS37D FAM8A1 FP6628
BICDL3P IQCH VN1R1 SCNM1 USF1 CFAP36 ZC2HC1C FIRRM SPDYE3 ATP5F1C C19orf53 SYCP3 S100A16 ROGDI KIN LIN7B MARCHF5 FBXW4 CRAT HEATR4 LINC00933 RPS5 PRORP SERF2 HSBP1
AQP6 PFKFB1 LINC00847 IL17RC EFNA4 PLAA BLOC1S2 CHAC2 EFCAB7 PIN4 UBL7 ZNF444 TNFAIP8L2-SCNM1 PPP6C SYNE4 BANF1 NENF ETFDH ARMC7 SPAG5-AS1 SEC62 LOC100128288 PEX11G NLK NMRK1
RAB3D LSM1 FANCF AKR1A1 MRPL41 COMMD3 ZNF324B RABEP2 ZNF93 PEX39 PDCD6 METTL25B C6orf52 RNF11 ZNF480 NCBP2AS2 S100A13 PCBP1 HAUS4 TMX2 RNASEH2A EFCAB5 MRPS7 EFNA1 OVCA2
SLIRP NIPSNAP2 PSMD12 GTF3C6 ALDH3B2 UFC1 PRKRIP1 TRIQK CWC25 ZNF19 ANKRD40 IMMP1L PHF12 COMMD10 NDUFB2 COX7A2 TPGS2 TMA7 HILPDA ATP6V1G1 MT-TT TMEM50A C1orf35 MT-TV COIL
EIF2B5 CCDC107 ANAPC15 HPF1 BFSP1 MIR4461 HNRNPC ID2 TMEM187 PEX11A C11orf65 UBL5 PTTG1IP METTL2B XTBD1 PSMD13 ZCWPW1 COPG2 STARD3 ZNF548 TMEM106A TOMM40L KCTD2 SNRNP35 ETFB
FAM177A1 TMEM150A SMIM22 NABP2 TRMT1L ZNF573 AHSA1 COX17 PPCDC LINC01530 H4C8 NVL SELENOK NUDT17 LOC554206 DNAAF8 ARHGEF37 ZDHHC6 ASTE1 PSMD5 ALKBH6 NDUFS2 H3-3A CCDC125 DNAJC28
CFAP298 MPHOSPH10 BOLA2B RBM34 ZNF607 HSCB CERS5 TCEA3 IGFLR1 TKFC COMTD1 VKORC1 PPT1 TMEM183BP NDUFA13 ATP5MK NUDT12 COMMD9 LIN9 EIF2B3 ATP5MJ LOC113230 TRAPPC6B VPS72 LINC01278
ODR4 KRABD5 AK1 LTAP1 ZNF394 OSTF1 MRPL12 PMS2P4 MMAA PGAP3 YWHAEP1 PTGR2 CDC37L1 FTO-IT1 EIF2B4 ETNK2 LRRC1 MIR9-3HG ICA1 RAB13 ZNF627 PPP1CA CLVS1 NR4A2 BOLA2
NFKBIA HYKK LOC645513 EBAG9 GATM COQ6 CAMKMT CLUL1 ZSCAN22 ARPC3 POMZP3 TMEM127 ALKBH1 TRAPPC4 IDI2 COX6C ATP23 LOC100507599 FUNDC2 FLAD1 LOC649330 ABCC11 KAT8 SUSD2 PIP4K2B
CCDC159 IDH1-AS1 SUMO3 SUMO1 MIR1282 MTIF3 NDUFA6 HNRNPCL1 TRIM4 NAA10 LOC283335 TXNL1 SLC4A5 PLCH1 CPSF4L DCAF13 RWDD2A PHF23 LOC100132731 TMEM86A ZNF599 CD164 CALM2 STMP1 COMMD4
PPM1G GON7 SWSAP1 LOC100507462 GAR1 FOXN3-AS1 DNAJC4 NME7 NIT2 ILF2 SWI5 MIR4658 SERINC2 PMCH MIR4742 ARL6IP4 POC1A FGD5 ENSA U2AF1 NUDT8 KCNE2 PEX13 ASPSCR1 TEX264
REEP5 TMEM258 CFAP53 NTAN1 LOC100506469 MKRN1 RN7SK CIDECP1 NECTIN4 ZNF772 MED1 TOX4 NSMCE2 RNF144B PRDX1 MRPL15 PTRHD1 GPX4 RAB11A EIF4EBP3 MKS1 PXMP4 STKLD1 UBC SLX1A
OXA1L LOC389906 GLI4 PPID TIMM23 RSPH9 UMAD1 TMEM143 NEU1 RPL19 TMEM11 CYREN TYW2 GDF9 PSMC2 CHMP5 FBXO3 SAP30BP CACFD1 DQX1 NOPCHAP1 PFDN2 BBIP1 FRAT1 MINDY3
NACA4P MLF1 PRR14 CCDC162P TSPOAP1-AS1 SNX16 TMEM141 ERBB2 PRG4 PRKAR2A-AS1 ZC3H10 LOC145837 MIR4728 ZNF223 RGL2 PCDHB9 ALG8 GIN1 SENP8 C15orf40 RPGRIP1 MYO1H NOD1 HADH CDR2L
GTF2A2 SPINT2 RIDA LOC643072 C14orf93 BTBD18 LYPLA1 GABPB1 ARHGEF39 RAMAC NAT14 LDAF1 SLC46A3 WSB2 THAP2 LOC643770 ZNF833P CD101 FLVCR1-DT DPM3 CERS2 TMEM268 RAB24 COX18 DYNC2LI1
ZNF461 UBE2Q1 MCM3AP-AS1 SELENBP1 H2BC8 TMEM192 MDH1 KCNMB4 MINDY4 FAM204A ORC5 MRPL52 FAHD1 TOMM20L YPEL5 AGA H2BC15 RPL30 USP21 APRT ZNF329 LOC100147773 AMZ2 PRSS36 KATNIP
RNF130 DHTKD1 GSTA4 SLC51A GPN3 SMIM5 SAR1A ZNF763 TTC5 GDPD1 PPP1R9B MTERF3 UBL4A ADH5 MOCS2 TMEM167B SBDSP1 SCOC LINC01465 WDR26 RELL1 U2AF1L4 ZNF615 TRIM39 DBIL5P
CCZ1 RASD2 LINC01547 FRAT2 AMIGO3 SUDS3 MT-TI AKTIP ZNF233 SUMO1P3 C4orf33 UBE2T MMACHC ZNF30 LCA5L PRUNE1 BCKDK BIRC5 USP6 PSPN BZW2 BLOC1S1 PSMA3 DHRS4L1 RPS6KB2
KDELR2 SVIP FTSJ3 GUK1 MT-TQ DNAAF10 NFIB PARG ETFA DNAJC1 LOC399900 CMA1 GRINA ING2 MTMR9LP ZNF680 ZNF222 UBR7 MRPS17 ZNF670 COX5A DALRD3 BLOC1S1-RDH5 DNAJC30 PIPSL
PPP1R27 RARRES1 ENY2 CLP1 GPR62 GLO1 MXD3 CIMAP2 RAC1 VAPA MT-TL1 NOL3 TBX6 PADI2 GALNT7 USP38 DRC9 TRMT61B SLC35D4 TIPIN LOC100630923 VTI1B MCRIP1 MIR4426 ZDHHC13
SLC39A1 SYT7 MVB12A TSTD3P HPX PPFIBP2 SMIM45 ZNF232 TCF7L1 ZNF823 GNG5 CCNE2 TMEM79 HSBP1L1 APEX2 BPGM ATP5PF DKFZP586I1420 IRX5 NAPA-AS1 MIR3658 LOC100506207 PXMP2 PLEKHO1 MYG1
TOB1-AS1 NDUFAF1 STRADA ZFP30 TMEM243 GRB7 CDK16 MTCP1 PSMG2 ZNF766 ZNF467 TXN FAM47E TATDN1 SPCS1 DNAJC19 PPOX CACYBP ZNF83 CABP7 H4C3 VMP1 PPP1R3D SCMH1 MRPL3
GNL3L MORN3 RPL23 ST6GALNAC2 PSMD9 RNF139 BABAM2 CKS2 C2orf72 TMEM9B UFSP2 SNU13 CISH F12 RNASEH1-DT ZNF138 MRPL33 ALKBH2 ZNF385C SERP1 TRIM3 MYL6 CSRP2 MT-CO2 ASB8
SDHAF1 IL17RB AGK PKD1L3 HMGCL MRPS24 SYT12 GGT1 DHRS1 INMT-MINDY4 CMC1 OPN3 IFT74 POP7 FAIM CCDC40 ENOPH1 PRDX5 TMSB10 PLEKHF2 REM2 SLC6A16 YPEL3 PPIE MCCD1
SLC39A7 RAB7A CREB3 NTPCR MORF4L1 INE1 ODAD3 ADSS1 VPS29 ALDH4A1 INSIG2 COMMD3-BMI1 FAM241A UPB1 SLC52A2 MRPL9 SRPRB CFAP70 VASH2 ZBTB45 H2BC4 ZFAND6 SPATC1L URB1-DT COX16
MT-TW LIAT1 MORC2-AS1 ELOC CCDC149 THEM6 SLFNL1-AS1 CMC2 EMC3 SLC5A2 NIF3L1 DHRS4 GDAP2 TCTN1 ZNF517 MT-TR PSEN1 PTOV1 MT-TP LOC644762 PLXDC1 RPL36AL CORT HACL2 BPNT1
ZNF563 FRA10AC1 PIP4P1 FAM219B H2AC20 ZNF581 UFSP1 ST20 ATP6V1G2 LOC389247 NT5DC2 LOC100630918 AMZ2P1 TRAPPC9 RAD51C ZNF799 SLC2A1-DT ECHS1 ZP3 H4C5 TMEM18 MEIG1 ZNF585A RAC3 SEMA4A
PLAAT4 PARL CCNO HPCA ACP1 DDX39A ACY1 ST7-OT3 R3HDM4 MRPL13 FBXL9P CCT6B KIAA0319L TMEM14B MRPL40 CEP63 JAGN1 GPR108 RPS29 COG4 HIKESHI CCDC126 DBNDD1 ZFYVE21 TAOK1
KANSL2 RNF103 SNAP47 MARCHF9 GREP1 ZNF702P PCGF1 FH SCAMP3 SEPSECS-DT COX4I1 MTRES1 ZNF586 SRSF9 BEST1 RUVBL2 RPAIN DHRS12 ATP6V1H PPP1R7 DYNLT1 CDKL3 CCDC73 CCDC24 ABITRAM
DNAAF4 METTL5 FAM241B PLGRKT LOC100130746 PTGES3 SMYD2 LOC100288846 UQCRB ZNF774 PRR15L TMEM185A PHKG2 COP1 SLC25A19 ZNF497 NDUFAF8 ZNF268 HEXIM2 ABHD14A-ACY1 SCCPDH MRPS14 TIPRL SLC38A6 TIMM10B
NTAQ1 DNAJC17 IQCC USP50 PMS2P1 PPP1CB HNRNPLL SPPL2A PSMD4 LAMTOR5 STARD10 POLE4 SLC27A5 SLC26A11 TMEM14A LSM3 NOXRED1 RHBDD2 SARNP APOBR ABHD4 ATP5F1E KLB NMRAL1 CPT2
ZNF8 GTSE1-DT APOM CCDC192 MRPS22 LDLRAD1 TRAPPC6A CA12 LOC283693 NLRP9 KDM7A-DT TRIM59 ZNF136 GTF2H5
